# nodal signaling pathway (GO:0038092)

Organism: Mus musculus
Source: miEAA, GO Annotations indirect mature

microRNAs (42):
mmu-miR-19b-3p mmu-miR-3968 mmu-miR-329-3p mmu-miR-23b-5p mmu-miR-27b-3p mmu-miR-466f-3p mmu-miR-7b-5p mmu-miR-17-5p mmu-miR-18a-5p mmu-miR-146a-3p mmu-miR-340-5p mmu-miR-136-5p mmu-miR-466n-3p mmu-miR-541-5p mmu-miR-140-3p mmu-miR-18b-5p mmu-miR-140-5p mmu-miR-146a-5p mmu-miR-467f mmu-miR-24-3p mmu-miR-377-3p mmu-miR-501-5p mmu-miR-27a-3p mmu-let-7b-5p mmu-miR-181a-5p
mmu-miR-466q mmu-miR-667-3p mmu-miR-362-3p mmu-miR-342-3p mmu-miR-210-3p mmu-miR-669m-3p mmu-miR-98-5p mmu-miR-145a-5p mmu-miR-139-5p mmu-miR-497b mmu-miR-1197-3p mmu-miR-15a-5p mmu-miR-23b-3p mmu-miR-324-3p mmu-miR-466i-3p mmu-miR-669c-3p mmu-miR-149-5p
